# protein serine/threonine kinase activity (GO:0004674)

Organism: Caenorhabditis elegans
Source: WormEnrichr library Coexpression Predicted GO Molecular Function 2018
Set type: genes predicted for the term from their co-expression with genes already linked to it

Genes (199):
abt-1, abt-5, acdh-8, acl-13, anp-1, ant-1.3, ant-1.4, B0207.7, B0218.5, B0524.2, ben-1, best-10, best-11, best-12, best-25, best-26, best-6, C03C10.2, C05C12.1, C06A8.6, C08F8.6, C09B9.85, C09D4.3, C10G11.8, C14A4.13,
C14C10.1, C18H7.4, C25A8.5, C26E6.1, C27A7.5, C27D6.11, C27D8.1, C28A5.6, C33F10.12, C34B2.3, C35E7.10, C49C8.1, C50F4.10, C50H2.7, C52E4.7, C55B7.10, C55C3.4, C55C3.8, C56A3.8, C56G2.5, catp-4, cbs-2, cdc-25.4, clp-3, clp-6,
cpb-1, cpb-2, cul-3, cyn-2, cysl-4, D2024.1, D2045.5, dhhc-12, eel-1, elo-7, elo-8, F21F3.2, F22B3.8, F23C8.7, F23C8.8, F25F2.1, F26A1.3, F26A1.4, F26E4.5, F32B4.2, F33D11.7, F35C11.3, F36H12.9, F37A4.5, F38E1.3,
F41G3.5, F53A2.11, F53C3.1, F57B9.8, F59A3.8, F59A6.4, fer-1, fog-3, frk-1, fut-5, glna-3, gskl-2, H05L14.1, hasp-2, hecw-1, his-70, htas-1, K06H7.8, K07A3.3, K09B11.5, K09E4.1, K11C4.1, kin-14, kin-21, kin-24,
kin-26, kin-35, kin-5, klp-17, kmo-2, M05D6.1, M7.7, marc-1, marc-2, mctp-1, mib-1, mps-3, nape-2, nkb-2, nte-2, obr-2, paf-1, pck-3, R05H5.4, R06F6.8, R10D12.10, R11E3.1, R13H9.6, rga-4, rnh-1.1,
scrm-5, scrm-6, scrm-7, scrm-8, spe-10, spe-21, spe-4, spe-41, spe-44, spe-55, spe-6, spe-8, ssp-19, sulp-6, T05A7.6, T05C12.1, T05F1.8, T06C10.3, T09B4.7, T11F8.4, T15B12.2, T19D12.5, T21G5.1, T25B9.4, T25B9.5,
tag-191, tag-314, tag-344, tat-3, tbc-17, ttbk-2.1, ttbk-2.2, ttbk-8.1, ttbk-8.2, twk-37, ubc-24, uggt-2, W01B6.5, W02B12.12, W03A5.1, W03G9.5, W06F12.3, wht-4, wht-5, wht-6, wht-8, Y106G6D.4, Y106G6E.1, Y116A8C.24, Y38H8A.4,
Y39G8C.2, Y43C5B.2, Y44A6D.5, Y47G6A.13, Y52D5A.2, Y65B4A.9, Y69E1A.3, Y69F12A.1, Y71F9AL.2, Y71G12B.27, Y73B6A.1, Y92H12A.2, ZC581.2, ZC581.7, ZK177.2, ZK354.2, ZK354.6, ZK507.1, ZK507.3, ZK596.2, ZK622.1, ZK666.8, ZK945.8, ZK970.8
